TG(18:2(9Z,12Z)/18:3(6Z,9Z,12Z)/20:3n6)
Homo sapiens, Harmonizome dataset HMDB Metabolites of Enzymes

Link: http://www.hmdb.ca/metabolites/HMDB52639
Set type: metabolite
Association: protein-metabolite associations by manual literature curation
Measurement: association by literature curation

Genes (34):
SLC27A1, PLB1, DGAT2, MOGAT3, APOA4, CPT1B, LIPA, APOB, P4HB, APOC3, LIPG, PNLIP, PNLIPRP2, LPL, CETP, APOA1, LIPE, APOE, PNPLA4, MGLL, DGAT1, CPT1A, MTTP, MOGAT2, APOA5,
CES1, CEL, LIPF, CPT2, CD36, PNLIPRP1, PNPLA3, LIPC, MOGAT1
